# Sleep disturbance (part 2 of 2)

Organism: Homo sapiens
Source: Human Phenotype Ontology gene annotations
Further genes annotated only to more specific terms: 307

An abnormal pattern in the quality, quantity, or characteristics of sleep.

Genes with this phenotype in their diseases, continued:
- SPIB: Primary biliary cholangitis (ORPHA:186, occasional)
- ZEB2: Mowat-Wilson syndrome due to a ZEB2 point mutation (ORPHA:261552, frequent); Mowat-Wilson syndrome due to monosomy 2q22 (ORPHA:261537, frequent)
- EPG5: Vici syndrome (ORPHA:1493, occasional)
- ERCC6: Cockayne syndrome type 1 (ORPHA:90321, occasional)
- KAT6A: autosomal dominant intellectual disability-craniofacial anomalies-cardiac defects syndrome (OMIM:616268, 2/5)
- P2RY11: Narcolepsy type 1 (ORPHA:2073, very frequent)
- YY1: Gabriele de Vries syndrome (OMIM:617557, 2/9)
- DDC: Aromatic L-amino acid decarboxylase deficiency (ORPHA:35708, frequent); aromatic L-amino acid decarboxylase deficiency (OMIM:608643, 7/11)
- ANK3: intellectual developmental disorder, autosomal recessive 37 (OMIM:615493, 3/3); ANK3-related intellectual disability-sleep disturbance syndrome (ORPHA:356996, frequent)
- USH2A: Usher syndrome type 2 (ORPHA:231178, frequent)
- SPTBN1: developmental delay, impaired speech, and behavioral abnormalities (OMIM:619475, 7/22)
- TNFSF4: Narcolepsy type 1 (ORPHA:2073, very frequent)
- BCL11A (BCL11 transcription factor A): Dias-Logan syndrome (OMIM:617101, 4/9)
- BAIAP2: developmental and epileptic encephalopathy 120 (OMIM:621468, 1/1)
- UGGT1: Congenital disorder of glycosylation, type IICC (OMIM:621381, 2/2)
- H4C5: Tessadori-Van Haaften neurodevelopmental syndrome 3 (OMIM:619950, 2/17)
- ANXA11 (annexin A11): Amyotrophic lateral sclerosis (ORPHA:803, occasional)
- TNFSF15 (TNF superfamily member 15): Primary biliary cholangitis (ORPHA:186, occasional)
- WHRN (whirlin): Usher syndrome type 2 (ORPHA:231178, frequent)
- POLR2A: neurodevelopmental disorder with hypotonia and variable intellectual and behavioral abnormalities (OMIM:618603, 6/14)
- GATAD2B: Severe intellectual disability-poor language-strabismus-grimacing face-long fingers syndrome (ORPHA:363686, occasional)
- HGSNAT: mucopolysaccharidosis type 3C (OMIM:252930, 2/11)
- FBXO11: intellectual developmental disorder with dysmorphic facies and behavioral abnormalities (OMIM:618089, 9/20)
- SIN3A: chromosome 15q24 deletion syndrome (OMIM:613406)
- SOX2 (SRY-box transcription factor 2): Septo-optic dysplasia spectrum (ORPHA:3157, occasional)
- PPP2R5C: Houge-Janssens syndrome 4 (OMIM:621185, 1/21)
- HERC2 (HECT and RLD domain containing E3 ubiquitin protein ligase 2): Prader-Willi syndrome (OMIM:176270, frequent)
- MLXIPL: Williams-Beuren syndrome (OMIM:194050, occasional)
- DMPK: Congenital-onset Steinert myotonic dystrophy (ORPHA:589821, occasional)
- HDAC8: Cornelia de Lange syndrome (ORPHA:199, frequent)
- TARDBP: Amyotrophic lateral sclerosis (ORPHA:803, occasional)
- IL12A: Primary biliary cholangitis (ORPHA:186, occasional)
- SMPD1: Infantile neurovisceral acid sphingomyelinase deficiency (ORPHA:77292, occasional)
- TSEN15 (tRNA splicing endonuclease subunit 15): Pontocerebellar hypoplasia type 2 (ORPHA:2524, very frequent)
- CASK: X-linked intellectual disability, Najm type (ORPHA:163937, frequent); Early infantile developmental and epileptic encephalopathy (ORPHA:1934, frequent)
- TFE3: intellectual developmental disorder, X-linked, syndromic, with pigmentary mosaicism and coarse facies (OMIM:301066, 2/2)
- ATXN2: Amyotrophic lateral sclerosis (ORPHA:803, occasional); late-onset Parkinson disease (OMIM:168600)
- PIK3CA (phosphatidylinositol-4,5-bisphosphate 3-kinase catalytic subunit alpha): Congenital infiltrating lipomatosis of the face (ORPHA:583097, occasional)
- SLC18A2: Brain dopamine-serotonin vesicular transport disease (ORPHA:352649, very frequent); brain dopamine-serotonin vesicular transport disease (OMIM:618049, 1/1)
- RAD21: Cornelia de Lange syndrome (ORPHA:199, frequent)
- PRNP: Gerstmann-Straussler-Scheinker syndrome (ORPHA:356, frequent); Familial Alzheimer-like prion disease (ORPHA:280397, very frequent)
- CIC: intellectual developmental disorder, autosomal dominant 45 (OMIM:617600, 1/5)
- NEK1: Amyotrophic lateral sclerosis (ORPHA:803, occasional)
- VPS13A (vacuolar protein sorting 13 homolog A): Choreoacanthocytosis (ORPHA:2388, very rare)
- WDR45: Beta-propeller protein-associated neurodegeneration (ORPHA:329284, frequent)
- SNORD116-1: Prader-Willi syndrome (OMIM:176270, frequent)
- ALMS1: Alström syndrome (ORPHA:64, very rare)
- TREM2 (triggering receptor expressed on myeloid cells 2): Amyotrophic lateral sclerosis (ORPHA:803, occasional)
- DYRK1A: DYRK1A-related intellectual disability syndrome due to 21q22.13q22.2 microdeletion (ORPHA:268261, occasional)
- SPR: dopa-responsive dystonia due to sepiapterin reductase deficiency (OMIM:612716); Dopa-responsive dystonia due to sepiapterin reductase deficiency (ORPHA:70594, frequent)
- SPTSSA: spastic paraplegia 90A, autosomal dominant (OMIM:620416, 1/2)
- MOG: Narcolepsy type 1 (ORPHA:2073, very frequent)
- GLRB: Hereditary hyperekplexia (ORPHA:3197, frequent)
- MAP3K20: Congenital fiber-type disproportion myopathy (ORPHA:2020, occasional)
- NIPBL: Cornelia de Lange syndrome (ORPHA:199, frequent)
- TTC5: neurodevelopmental disorder with cerebral atrophy and variable facial dysmorphism (OMIM:619244, 2/8)
- PPT1: neuronal ceroid lipofuscinosis 1 (OMIM:256730)
- BSCL2: Progressive encephalopathy-severe neurodegeneration-lipodystrophy syndrome (ORPHA:363400, frequent)
- SMARCC2: Coffin-Siris syndrome 8 (OMIM:618362, 10/15)
- CFAP410: Amyotrophic lateral sclerosis (ORPHA:803, occasional)
- DHX30 (DExH-box helicase 30): neurodevelopmental disorder with severe motor impairment and absent language (OMIM:617804, 7/12)
- DHCR7: Smith-Lemli-Opitz syndrome (ORPHA:818, frequent)
- SETD1A: neurodevelopmental disorder with speech impairment and dysmorphic facies (OMIM:619056, 7/12)
- TCF20: developmental delay with variable intellectual impairment and behavioral abnormalities (OMIM:618430)
- LIAS: lipoic acid synthetase deficiency (OMIM:614462, 1/1)
- TBC1D20: Warburg micro syndrome 4 (OMIM:615663, 5/7)
- UBQLN2: Amyotrophic lateral sclerosis (ORPHA:803, occasional)
- MMEL1: Primary biliary cholangitis (ORPHA:186, occasional)
- KCNA1: Early infantile developmental and epileptic encephalopathy (ORPHA:1934, frequent)
- LGI1: Early infantile developmental and epileptic encephalopathy (ORPHA:1934, frequent)
- SATB2: chromosome 2q32-q33 deletion syndrome (OMIM:612313, 1/1); SATB2-associated syndrome due to a pathogenic variant (ORPHA:576283, frequent); 2q32q33 deletion syndrome (ORPHA:251019, occasional)
- USP7: Hao-Fountain syndrome due to 16p13.2 microdeletion (ORPHA:500055, occasional)
- NELFA: Wolf-Hirschhorn syndrome (ORPHA:280, frequent)
- GRIA3: X-linked intellectual disability due to GRIA3 mutations (ORPHA:364028, occasional)
- DNAJC13: Hereditary late-onset Parkinson disease (ORPHA:411602, occasional)
- SCN2A: Early infantile developmental and epileptic encephalopathy (ORPHA:1934, frequent)
- RNU4-2: neurodevelopmental disorder with hypotonia, brain anomalies, distinctive facies, and absent language (OMIM:620851, 5/60)
- PROKR2: Septo-optic dysplasia spectrum (ORPHA:3157, occasional)
- AHDC1: AHDC1-related intellectual disability - obstructive sleep apnea - mild dysmorphism syndrome (OMIM:615829, 2/2)
- RAC1: intellectual developmental disorder, autosomal dominant 48 (OMIM:617751, 1/7)
- CPLX1: Wolf-Hirschhorn syndrome (ORPHA:280, frequent)
- TSC2: Tuberous sclerosis complex (ORPHA:805, frequent)
- GRIN1: Early infantile developmental and epileptic encephalopathy (ORPHA:1934, frequent); Bilateral generalized polymicrogyria (ORPHA:208447, occasional)
- TRIM8: Early infantile developmental and epileptic encephalopathy (ORPHA:1934, frequent)
- WDR73: Galloway-Mowat syndrome 1 (OMIM:251300, 4/9)
- NDST1: intellectual developmental disorder, autosomal recessive 46 (OMIM:616116, 3/8)
- SNORD115-1: Prader-Willi syndrome (OMIM:176270, frequent)
- SLC32A1: developmental and epileptic encephalopathy 114 (OMIM:620774, 3/3); Early infantile developmental and epileptic encephalopathy (ORPHA:1934, frequent)
- MAPT: late-onset Parkinson disease (OMIM:168600)
- SLC6A5: Hereditary hyperekplexia (ORPHA:3197, frequent)
- CCNF: Amyotrophic lateral sclerosis (ORPHA:803, occasional)
- CARS1: microcephaly, developmental delay, and brittle hair syndrome (OMIM:618891, 1/4)
- POGZ: White-Sutton syndrome (ORPHA:468678, frequent); intellectual disability-microcephaly-strabismus-behavioral abnormalities syndrome (OMIM:616364, 1/5)
- JKAMP: neurodevelopmental disorder with seizures and impaired intellectual and language development (OMIM:621533, 2/2)
- FUS: Amyotrophic lateral sclerosis (ORPHA:803, occasional)
- NDP: Norrie disease (ORPHA:649, occasional)
- TCF4: Pitt-Hopkins syndrome (ORPHA:2896, very frequent)
- GLE1: Amyotrophic lateral sclerosis (ORPHA:803, occasional)
- EPM2A: Lafora disease (ORPHA:501, occasional)
- AGO1: neurodevelopmental disorder with language delay and behavioral abnormalities, with or without seizures (OMIM:620292, 18/23)
- CTSH: Narcolepsy type 1 (ORPHA:2073, very frequent)
- CHCHD10: Amyotrophic lateral sclerosis (ORPHA:803, occasional)
- GIGYF2: Hereditary late-onset Parkinson disease (ORPHA:411602, occasional)
- KMT2A: Wiedemann-Steiner syndrome (OMIM:605130, 4/11)
- MFSD8: neuronal ceroid lipofuscinosis 7 (OMIM:610951)
- ZNF365: Narcolepsy type 2 (ORPHA:83465, very frequent); Narcolepsy type 1 (ORPHA:2073, very frequent)
- RTTN: Microcephalic cortical malformations-short stature due to RTTN deficiency (ORPHA:468631, occasional)
- PHEX: X-linked hypophosphatemia (ORPHA:89936, occasional)
- SNHG14 (small nucleolar RNA host gene 14): Prader-Willi syndrome (OMIM:176270, frequent)
- YWHAZ: Popov-Chang syndrome (OMIM:618428, 1/1)
- PIGQ: Early infantile developmental and epileptic encephalopathy (ORPHA:1934, frequent)
- VRK1 (VRK serine/threonine kinase 1): pontocerebellar hypoplasia type 1A (OMIM:607596, 2/2)
- ITGA7: Congenital fiber-type disproportion myopathy (ORPHA:2020, occasional)
- PUF60: Intellectual disability-cardiac anomalies-short stature-joint laxity syndrome (ORPHA:508498, occasional)
- SLC2A1: Classic glucose transporter type 1 deficiency syndrome (ORPHA:71277, occasional); encephalopathy due to GLUT1 deficiency (OMIM:606777)
- HACD1: Congenital fiber-type disproportion myopathy (ORPHA:2020, occasional)
- FOXG1 (forkhead box G1): FOXG1 disorder (OMIM:613454, 3/4)
- TPM2: Congenital fiber-type disproportion myopathy (ORPHA:2020, occasional)
- WDR4: Galloway-Mowat syndrome 6 (OMIM:618347, 2/2)
- ERBB4: Amyotrophic lateral sclerosis (ORPHA:803, occasional)
- KICS2: autosomal recessive intellectual developmental disorder 83 (OMIM:621100, 1/4)
- UNC13A: Amyotrophic lateral sclerosis (ORPHA:803, occasional)
- AP3B2: developmental and epileptic encephalopathy, 48 (OMIM:617276, 3/11)
- TELO2: TELO2-related intellectual disability-neurodevelopmental disorder (OMIM:616954, 3/6)
- CHMP2B: Amyotrophic lateral sclerosis (ORPHA:803, occasional)
- FIG4: Amyotrophic lateral sclerosis (ORPHA:803, occasional)
- UBE3C: neurodevelopmental disorder with absent speech and movement and behavioral abnormalities (OMIM:620270, 1/3)
- BRD4: Cornelia de Lange syndrome (ORPHA:199, frequent)
- VPS4A: cerebellar hypoplasia-intellectual disability-congenital microcephaly-dystonia-anemia-growth retardation syndrome (OMIM:619273, 4/4)
- BICRA: Coffin-Siris syndrome 12 (OMIM:619325, 2/12)
- POU3F3: snijders blok-fisher syndrome (OMIM:618604, 5/14)
- DBH: Dopamine beta-hydroxylase deficiency (ORPHA:230, frequent)
- EIF4G1: Hereditary late-onset Parkinson disease (ORPHA:411602, occasional)
- GRIA1: intellectual developmental disorder, autosomal dominant 67 (OMIM:619927, 2/4); intellectual developmental disorder, autosomal recessive 76 (OMIM:619931, 1/1)
- ATXN3 (ataxin 3): Machado-Joseph disease type 1 (ORPHA:276238, occasional); Machado-Joseph disease type 3 (ORPHA:276244, occasional); Machado-Joseph disease type 2 (ORPHA:276241, occasional); 1 more
- ARX: Early infantile developmental and epileptic encephalopathy (ORPHA:1934, frequent)
- NPAP1: Prader-Willi syndrome (OMIM:176270, frequent)
- GNAO1: Early infantile developmental and epileptic encephalopathy (ORPHA:1934, frequent)
- HTT: Lopes-Maciel-Rodan syndrome (OMIM:617435, 1/1)
- ADGRV1 (adhesion G protein-coupled receptor V1): Usher syndrome type 2 (ORPHA:231178, frequent)
- TSC1: Tuberous sclerosis complex (ORPHA:805, frequent)
- ACBD6 (acyl-CoA binding domain containing 6): neurodevelopmental disorder with progressive movement abnormalities (OMIM:620785, 15/15)
- NSDHL: CK syndrome (ORPHA:251383, very frequent); CK syndrome (OMIM:300831)
- ERCC4: Cockayne syndrome type 1 (ORPHA:90321, occasional)
- RAI1 (retinoic acid induced 1): PMP22-RAI1 contiguous gene duplication syndrome (ORPHA:477817, frequent); Smith-Magenis syndrome (ORPHA:819, very frequent); Smith-Magenis syndrome (OMIM:182290, 46/52); 1 more
- SUPT16H: 14q11.2 microduplication syndrome (ORPHA:261229, occasional); neurodevelopmental disorder with dysmorphic facies and thin corpus callosum (OMIM:619480, 3/5)
- GRIN2A: Landau-Kleffner syndrome (ORPHA:98818, occasional)
- HLA-DQB1: Narcolepsy type 2 (ORPHA:83465, very frequent); Narcolepsy type 1 (ORPHA:2073, very frequent)
- SLITRK1: Tourette syndrome (OMIM:137580)
- OTX2 (orthodenticle homeobox 2): Septo-optic dysplasia spectrum (ORPHA:3157, occasional)
- NEFH: Amyotrophic lateral sclerosis (ORPHA:803, occasional)
- NSUN6: intellectual developmental disorder, autosomal recessive 82 (OMIM:620779, 1/2)
- EHMT1: Kleefstra syndrome 1 (OMIM:610253, frequent); Kleefstra syndrome due to 9q34 microdeletion (ORPHA:96147, occasional)
- SLC9A6: Christianson syndrome (OMIM:300243, 2/7); Christianson syndrome (ORPHA:85278, occasional)
- GABBR2: developmental and epileptic encephalopathy, 59 (OMIM:617904, 1/2); Atypical Rett syndrome (ORPHA:3095, very frequent)
- SATB1: developmental delay with dysmorphic facies and dental anomalies (OMIM:619228, 12/29); KOHLSCHUTTER-TONZ SYNDROME-LIKE (OMIM:619229, 6/15)
- RFX7: intellectual developmental disorder, autosomal dominant 71, with behavioral abnormalities (OMIM:620330, 4/12)
- SQSTM1: Amyotrophic lateral sclerosis (ORPHA:803, occasional)
- MYT1L: MYT1L-related developmental delay-intellectual disability-obesity syndrome (ORPHA:647799, frequent)
- ADGRL1: developmental delay, behavioral abnormalities, and neuropsychiatric disorders (OMIM:620065, 5/9)
- CSNK2A1: Okur-Chung neurodevelopmental syndrome (OMIM:617062, 2/5)
- NKX2-1: Brain-lung-thyroid syndrome (ORPHA:209905, very rare); brain-lung-thyroid syndrome (OMIM:610978, occasional)
- GNAQ (G protein subunit alpha q): Sturge-Weber syndrome (ORPHA:3205, occasional)
- KDM6B: neurodevelopmental disorder with coarse facies and mild distal skeletal abnormalities (OMIM:618505, 16/61)
- NACC1: Severe neurodevelopmental disorder with feeding difficulties-stereotypic hand movement-bilateral cataract (ORPHA:500545, frequent); neurodevelopmental disorder with epilepsy, cataracts, feeding difficulties, and delayed brain myelination (OMIM:617393, 5/7)
- CHD8: 14q11.2 microduplication syndrome (ORPHA:261229, occasional); intellectual developmental disorder with autism and macrocephaly (OMIM:615032, 6/6)
- MATR3: Amyotrophic lateral sclerosis (ORPHA:803, occasional)
- MBD5: 2q23.1 microdeletion syndrome (ORPHA:228402, frequent)
- ASPA: Severe Canavan disease (ORPHA:314911, frequent)
- CTBP1: Wolf-Hirschhorn syndrome (ORPHA:280, frequent)

Genes in whose patients this phenotype was looked for and not seen (3):
- ZBTB20 (zinc finger and BTB domain containing 20): Primrose syndrome (OMIM:259050, 0/6)
- LSM7 (LSM7 homolog, U6 small nuclear RNA and mRNA degradation associated): leukodystrophy and cerebellar atrophy (OMIM:621191, 0/1)
- SPTSSA : spastic paraplegia 90B, autosomal recessive (OMIM:620417, 0/1)

Identifier: HP:0002360
Synonyms: Difficulty sleeping; Sleep abnormality; Sleep disturbances; Sleep dysfunction; Sleep-wake disturbance; Trouble sleeping
Parent terms: is a Abnormality of mental function
Child terms with annotated genes: Excessive daytime somnolence (98); Abnormal rapid eye movement sleep (21); Sleep-wake cycle disturbance (46); Parasomnia (91); Excessive sleep (1); Insomnia (85); Poor sleep (3); Sleep-related breathing disorders (190); Abnormal sleep architecture (3)
